Disease: congenital disorder of glycosylation Iq
Species: Xenopus laevis
Database: Alliance of Genome Resources disease annotations
Description: A congenital disorder of glycosylation I that is characterized by a highly variable phenotype typically presenting with severe visual impairment, variable ocular anomalies (such as optic nerve hypoplasia/atrophy, iris and optic nerve coloboma, congenital cataract, glaucoma), intellectual disability, cerebellar abnormalities, nystagmus, hypotonia, ataxia, and/or ichthyosiform skin lesions and has material basis in homozygous or compound heterozygous mutation in the SRD5A3 gene on chromosome 4q12.
Identifier: DOID:0080568
Synonyms: CDG1Q; CDG Iq; CDGIq; COLOBOMA, OCULAR, WITH ICHTHYOSIS, BRAIN MALFORMATIONS, AND ENDOCRINE ABNORMALITIES; congenital disorder of glycosylation 1q; Congenital Disorder of Glycosylation Type 1Q
Parent terms: is a congenital disorder of glycosylation type I; is a autosomal recessive disease
Evidence codes: IEA electronic annotation

Associated genes (2):
- srd5a3.S (steroid 5 alpha-reductase 3 S homeolog): implicated via orthology, IEA based on SRD5A3 (Hsa)
- srd5a3.L (steroid 5 alpha-reductase 3 L homeolog): implicated via orthology, IEA based on SRD5A3 (Hsa)
